Organism: Saccharomyces cerevisiae S288C
Source: Gene Ontology annotations
Aspect: biological process
Evidence codes: IGI genetic interaction; IMP mutant phenotype

Genes annotated directly (4):
- UBP2 (ubiquitin-specific protease UBP2): involved in, IMP PMID:23317502
- CDC48 (AAA family ATPase CDC48): involved in, IMP PMID:29309037
- PSD1 (phosphatidylserine decarboxylase 1): involved in, IMP PMID:23045528
- ARF1 (Arf family GTPase ARF1): acts upstream of or within, IGI with ARF2 PMID:37400497

GO term: positive regulation of mitochondrial fusion
Any process that increases the frequency, rate or extent of merging of two or more mitochondria within a cell to form a single compartment.
Identifier: GO:0010636
Parent terms: is a regulation of mitochondrial fusion; is a positive regulation of organelle organization; is a positive regulation of developmental process
Regulates: positively regulates mitochondrial fusion
